Organism: Homo sapiens
Source: Harmonizome dataset HMDB Metabolites of Enzymes
Set type: metabolite
Association: protein-metabolite associations by manual literature curation
Measurement: association by literature curation

Genes (34):
APOA1, APOA4, APOA5, APOB, APOC3, APOE, CD36, CEL, CES1, CETP, CPT1A, CPT1B, CPT2, DGAT1, DGAT2, LIPA, LIPC, LIPE, LIPF, LIPG, LPL, MGLL, MOGAT1, MOGAT2, MOGAT3,
MTTP, P4HB, PLB1, PNLIP, PNLIPRP1, PNLIPRP2, PNPLA3, PNPLA4, SLC27A1

Set: TG(22:5(4Z,7Z,10Z,13Z,16Z)/20:2n6/22:5(7Z,10Z,13Z,16Z,19Z))
Link: http://www.hmdb.ca/metabolites/HMDB55050
